Gene signatures from one study
Organism: Homo sapiens
Source: MSigDB 2026.2.Hs, chemical and genetic perturbations
Publication: Roy S et al., PMID 17728400

Chronic wounds represent a substantial public health problem. The development of tools that would enable sophisticated scrutiny of clinical wound tissue material is highly desirable. This work presents evidence enabling rapid specific identification and laser capture of blood vessels from human tissue in a manner which lends itself to successful high-density (U133A) microarray analysis. Such screening of transcriptome followed by real-time PCR and immunohistochemical verification of candidate genes and their corresponding products were performed by using 3 mm biopsies. Of the 18,400 transcripts and variants screened, a focused set of 53 up-regulated and 24 down-regulated genes were noted in wound-derived blood vessels compared with blood vessels from intact human skin. The mean abundance of periostin in wound-site blood vessels was 96-fold higher. Periostin is known to be induced in response to vascular injury and its expression is associated with smooth muscle cell differentiation in vitro and promotes cell migration. Forty-fold higher expression of heparan sulfate 6-O-endosulfatase1 (Sulf1) was noted in wound-site vessels. Sulf1 has been recently recognized to be anti-angiogenic. During embryonic vasculogenesis, CD24 expression is down-regulated in human embryonic stem cells. Wound-site vessels had lower CD24 expression. The findings of this work provide a unique opportunity to appreciate the striking contrast in the transcriptome composition in blood vessels collected from the intact skin and from the wound-edge tissue. Sets of genes with known vascular functions but never connected to wound healing were identified to be differentially expressed in wound-derived blood vessels paving the way for innovative clinically relevant hypotheses.

ROY_WOUND_BLOOD_VESSEL_DN
Genes down-regulated in blood vessel cells from wound site. Source: Table 2S.
23 genes: DSP, ANXA8, GABRP, FBXO9, KRT14, SOX9, CD24P4, KRT15, KLF5, C1orf116, SCGB2A2, ERBB3, ATP8B1, CEACAM6, SUPT4H1, ATP1B1, SLC6A14, F5, PROM1, EPB41L4B, S100P, H2AC25, SFRP1

ROY_WOUND_BLOOD_VESSEL_UP
Genes up-regulated in blood vessel cells from wound site. Source: Table 1S.
50 genes: ANGPT2, ANGPTL2, ANXA6, ATG4A, BMP1, CCN1, CDH5, CHN1, COL3A1, COL4A1, COL5A2, COL5A3, CYFIP2, DENND4B, FBXL7, FKBP1B, GALNT2, GBP1, GNA12, HEG1, HLA-DRB4, HYAL1, KCNJ8, KDM5D, LUM, MCTP1, MMP1, MSX1, NID2, NRP1, PCDH17, PEA15, PLAU, PLXDC1, POSTN, RAB31, S100A4, SEL1L3, SGCB, SLCO2A1, SRSF11, STC1, STOM, SULF1, TES, THY1, TIMP1, VCAN, XAF1, ZWINT
